# Malignant hyperthermia

Organism: Homo sapiens
Source: Enrichr library Rare Diseases AutoRIF Gene Lists
Set type: genes associated with a disease
Resource: https://amp.pharm.mssm.edu/geneshot/

Genes (115):
HIF1A, SCD, MTOR, GAL, CIC, C2, MAG, EGFR, FASLG, CD2, PAPPA, DMD, GPI, RYR1, BIN1, KY, PGD, CACNA1S, HP, POLE, CFP, RYR2, STAC3, ANG, A1BG,
CA2, ITPR1, KBTBD13, CAV3, LSR, COIL, F10, POMC, BLM, DTNB, STIM1, HPR, MALL, OSCAR, CD58, MTM1, ATP2A1, ERBB2, GYS1, CD44, XK, BAX, BAP1, NME1, RAN,
SCN4A, C6, CASQ1, NMS, CHRNG, POR, MYC, ICAM1, POLK, CASQ2, TNFSF10, TPM3, CFTR, F2, MOS, MMD, CHRNA1, ORAI1, HCCS, TG, CDKN1A, SPR, SELENON, MAL, CAV1,
TNF, ACTA1, PRKN, ADM, NODAL, GAN, G6PD, C3, FAS, ARC, HAL, MARCO, TERT, NPS, BAG3, BAD, ALK, KIT, STS, CHRND, CEACAM5, MYOD1, MAK, CASP3, REN,
MKI67, NAV1, PAM, CILK1, CD4, TPM2, HPD, CHIA, BCL3, AFP, CPT2, SHF, CACNB1, INHA, RYR3
